# Kleefstra syndrome 1

Organism: Mus musculus
Source: Alliance of Genome Resources disease annotations
Evidence codes: IEA electronic annotation; TAS traceable author statement

A Kleefstra syndrome that is characterized by severe mental retardation, hypotonia, microcephaly, epileptic seizures, flat face with hypertelorism, synophrys, anteverted nares, everted lower lip, carp mouth with macroglossia, and heart defects and that has material basis in a microdeletion in the chromosome region 9q34.3 or by a point mutation in the EHMT1 gene located in that region.

Associated genes (2):
- Ehmt1 (euchromatic histone methyltransferase 1): implicated via orthology, IEA based on EHMT1 (Hsa), G9a (Dme) | implicated, TAS (Ehmt1<tm1Yshk>) PMID:23175442; TAS (Ehmt1<tm1Yshk>) PMID:19896504; TAS (Ehmt1<tm1.1Tara>) PMID:20005824
- Ehmt2 (euchromatic histone lysine N-methyltransferase 2): implicated via orthology, IEA based on G9a (Dme)

Identifier: DOID:0060352
Synonyms: 9q34.3 deletion syndrome; 9q34.3 microdeletion syndrome; 9q34 deletion syndrome; 9q subtelomeric deletion syndrome; 9q- syndrome; chromosome 9q34.3 deletion syndrome
Parent terms: is a autosomal dominant disease; is a chromosomal deletion syndrome; is a Kleefstra syndrome
